ATF2 (activating transcription factor 2)
Homo sapiens, ChEA3 tissue library, hematopoietic

Content: genes co-expressed with the factor in samples of this tissue

Co-expressed genes (300):
PHF8, NME1P1, EXOC5P1, GAPDHP57, OR14A2, AC079354.6, CLCA3P, SSR1, DHDH, ASPDH, FAM47DP, CTC-507E12.1, VSIG8, GAPDHP39, PPP1R42, HES3, AC011998.2, CTD-2613O8.1, AC016831.3, NOS1AP, RP11-12D5.4, RP11-775A1.2, AJ239321.3, RP11-467N20.11, AC013269.5,
TBC1D3P6, UBQLN4P2, RP11-350E12.6, RP11-124D2.1, ANKRD60, ZNF90P2, RP11-255H23.2, UNC93B8, IQCF5, OR52E8, RPSAP68, RP11-83M16.4, CTD-2008P7.5, IFITM5, CCNJP1, RP4-631H13.5, RP11-96K14.1, OR5A1, RP11-726G23.6, RP11-211N8.3, COX5BP7, RP11-6F2.3, RPL7L1P13, GPR42, RP11-146F11.4,
SUOX, RP11-1081L13.5, CA5AP1, OTUD4, SLC24A5, RP3-418A9.3, OR5G4P, RP11-60C6.8, UQCRFS1P3, HDAC1P2, GLUD1, TUBGCP5, RP11-382M14.1, RPS16P8, TRIM50, PIGB, FCF1P8, RP11-40H19.1, LRCH2, FDPSP5, VPS13B, RP11-844P9.4, OR52J3, SLFN11, GNL3,
CAMTA1, AC007325.2, GYPE, HNRNPU, TVP23C, RCBTB2P1, C2orf69P1, RPS26P35, PDCL3P7, SETP12, SLC15A4, RPL30P2, BRCA1, TIMELESS, RP3-522P13.1, AC037459.4, NAXD, S100Z, PUDP, CRIP1P2, ACSL5, RP4-803A2.2, VN1R104P, WFDC12, RPL7AP14,
ENPEP, RP11-221H10.2, AGGF1, IL3, GFM2, RP11-646I19.1, KRT8P49, MYL6P1, FFAR3, TAFAZZIN, NIFKP9, TTC3, FXR1, NPY4R, PIAS3, RAF1P1, OR2V1, RP11-506B6.5, MBIP, HSPE1P12, GGTLC5P, GGTA2P, MARS1, RP11-229P13.27, CDC42EP4,
NCDN, RP11-433O3.1, DLAT, CPAP, MED28P2, OR2A42, OR2B6, WDHD1, GARIN1B, NBPF20, RAB3C, RP11-793H13.12, EIF4HP2, PRPF38B, ITCH, DDX28, AC144838.3, SNRPGP4, DBT, ATXN2, CTD-2207O23.12, RP11-45H22.1, DDX46, GDF3, PEX12P1,
SSX2IP, RP11-453N18.1, KRT24, PSTK, LRRC58, CTC-278L1.1, RP11-141C7.2, NPY4R2, ANKRD34A, MIB1, RPL23AP67, BRD3OS, DNAJB7, RP11-557B9.1, MANSC1, PRDM4, CTD-2230M5.1, RFC4, CHRNB2, B4GALT6, GPRIN2, CYP2U1, YPEL5P2, RP11-265B8.5, C12orf75,
FPGT-TNNI3K, SNRPEP3, RP11-242C24.3, RP11-640N20.1, LY75, RP1-290I10.2, GAPDHP47, FDPSP8, SUPT20H, CDC42P3, RBMXL2, MROH5, SUGT1, PRB2, TECPR2, HSD17B6, AGAP9, HECTD1, TAPT1, ASB7, RP11-307P22.1, RP11-471L13.3, WDR72, DAPL1, AC108448.2,
XIRP2, ZNF334, RP11-609L3.1, SLC39A12, PDZD11, SLC25A42, MCOLN2, POLQ, FDPSP1, CDK6, CRK, RP11-478B9.3, PAPOLA, RP11-707M1.7, TRIM69, FBXO36, NDUFAF6, RASSF8, NPAP1, GATAD2B, TRIM60P17, ANKRD12, AC141586.5, ZNF839, RP11-111A24.2,
RPL30P4, NR4A2, CTD-2538A21.1, RAD50, ZNF570, AC011933.2, OR2B2, RPL21P126, AC115617.2, TTC21A, ZNF691, PAX7, IGSF21, UBE2V2, MTX1LP, PRR13P7, CAPSL, MRPL42P2, NRBF2, CTA-253N17.1, TRIM64FP, TRIP12, MAP3K5, PDZD8, NME2P1,
RP11-159F24.2, RP11-57C19.6, TSC22D2, CEACAM5, TMEM62, MTATP6P25, ERCC3, RP11-640N20.5, CLDND2, PLPP6, CNTRL, RARRES2P5, ECPAS, CCNYL1, POLR2B, ATXN1, SEC63, MCAT, RP11-482L11.1, GFRAL, MED13, IRF4, H2BC2P, AC018867.1, RANBP9,
GTF2IP1, DHX15, RP11-443F16.1, RPL23AP86, KIF7, MED20, HMGN2P23, RPS23P3, SPIN4, OSBPL10, PCNPP5, TESPA1, RP4-669P10.19, LUC7L3, FAM197Y2, PCM1, ZNF398, RP11-582E3.4, RP3-347M6.2, RWDD2A, ACTG1P14, GBP6, TMPRSS5, CTD-2017C7.3, CLUHP11
